Organism: Homo sapiens
Source: Alliance of Genome Resources disease annotations
Evidence codes: IAGP association of genotype and phenotype

Associated genes (1):
- AR (androgen receptor): implicated, IAGP PMID:10380986

Further genes annotated to more specific terms (66):
VEGFA, FBXO32, VPS4A, MEF2D, NR3C1, DCDC2, GIT1, CHRNB2, CDK5R1, CDH2, ADGRE2, SNAP25, CSNK1D, MEF2B, ACP1, ADGRE5, GRM8, MMP9, MTHFR, TPH1, PER1, LGALS3, ADGRE4P, BDNF, DRD4,
TPH2, HMGCR, PTCHD1, DBH, CALY, NTRK2, BRINP1, ADGRL1, BORCS8-MEF2B, TRAPPC9, FBXO25, VPS4B, GRIN3A, HTR1B, THRSP, SLC6A2, MEF2A, ADRA2A, GRIN2B, DOCK3, GNB5, ADGRE3, ADGRE1, ADGRL3, CRY1,
NF1, UST, TACR1, ADGRL2, BAIAP2, THRB, SYN1, SLC6A4, DRD5, MIR96, SLC6A3, COMT, MEF2C, ATXN7, FOXP2, ADGRL4

Disease: Attention Deficit and Disruptive Behavior Disorders
Includes two similar disorders: oppositional defiant disorder and CONDUCT DISORDERS. Symptoms occurring in children with these disorders include: defiance of authority figures, angry outbursts, and other antisocial behaviors.
Identifier: DOID:9009161
Synonyms: Disruptive Behavior Disorder
Parent terms: is a specific developmental disorder; is a Neurodevelopmental Disorders
Child terms with annotated genes: attention deficit hyperactivity disorder (66); conduct disorder (4); Epilepsy, X-linked, with or without impaired intellectual development and dysmorphic features (1)
